GO term: rRNA acetylation involved in maturation of SSU-rRNA
Species: Gallus gallus
Database: Gene Ontology annotations
Description: Any rRNA acetylation that is involved in maturation of SSU-rRNA.
Identifier: GO:1904812
Synonyms: rRNA acetylation involved in SSU-rRNA maturation
Parent terms: is a rRNA acetylation; part of maturation of SSU-rRNA
Aspect: biological process
Evidence codes: IBA biological aspect of ancestor; IEA electronic annotation

Genes annotated directly (1):
- NAT10 (N-acetyltransferase 10): involved in, IEA; IBA
